GO term: COPII-coated vesicle budding
Species: Arabidopsis thaliana
Database: Gene Ontology annotations
Description: The evagination of an endoplasmic reticulum membrane, resulting in formation of a COPII-coated vesicle.
Identifier: GO:0090114
Parent terms: is a vesicle budding from membrane; part of endoplasmic reticulum to Golgi vesicle-mediated transport
Child terms with annotated genes: COPII-coated vesicle cargo loading (13)
Aspect: biological process
Evidence codes: IBA biological aspect of ancestor; IEA electronic annotation

Genes annotated directly (2):
- AT2G30050 (transducin family protein / WD-40 repeat family protein): involved in, IBA
- AT3G01340 (Transducin/WD40 repeat-like superfamily protein): involved in, IBA

Genes annotated directly: involved in, IEA (5):
- AT1G05520 (Sec23/Sec24 protein transport family protein)
- AT2G21630 (Sec23/Sec24 protein transport family protein)
- AT3G23660 (Sec23/Sec24 protein transport family protein)
- AT4G14160 (Sec23/Sec24 protein transport family protein)
- AT5G43670 (Sec23/Sec24 protein transport family protein)

Further genes annotated to more specific terms (8):
- AT1G18830 (Transducin/WD40 repeat-like superfamily protein)
- AT4G32640 (Sec23/Sec24 protein transport family protein)
- AT3G63460 (transducin family protein / WD-40 repeat family protein)
- AT4G01810 (Sec23/Sec24 protein transport family protein)
- TET8 (tetraspanin8)
- AT2G27460 (sec23/sec24 transport family protein)
- ERMO2 (Sec23/Sec24 protein transport family protein)
- CEF (uncharacterized protein)
